pharyngeal monoscolopidial chordotonal organ
Drosophila melanogaster, FlyBase phenotype annotations (phenotypic class, or the anatomical structure affected)

Monoscolopidial chordotonal organ located immediately posterior to the dorsal pharyngeal organ. Its neuron fasciculates with the labral nerve.

Identifier: FBbt:00002651
Parent terms: is a embryonic/larval labral segment sense organ; is a monoscolopidial chordotonal organ

Genes whose perturbation gives this phenotype (3):
- croc (crocodile): croc<5F59> PMID:7915837
- tor (torso): tor<4> PMID:28306063; tor<4> PMID:7915837
- hkb (huckebein): hkb<2> PMID:7915837
